GO term: negative regulation of cell activation
Species: Rattus norvegicus
Database: Gene Ontology annotations
Description: Any process that stops, prevents, or reduces the frequency, rate or extent of cell activation.
Identifier: GO:0050866
Synonyms: down regulation of cell activation; down-regulation of cell activation; downregulation of cell activation
Parent terms: is a negative regulation of cellular process; is a regulation of cell activation; is a negative regulation of multicellular organismal process
Regulates: negatively regulates cell activation
Child terms with annotated genes: negative regulation of leukocyte activation (217); negative regulation of platelet activation (16); negative regulation of astrocyte activation (3); negative regulation of hepatic stellate cell activation (3)
Aspect: biological process
Evidence codes: IEA electronic annotation; ISO sequence orthology

Genes annotated directly (2):
- Emilin1 (elastin microfibril interfacer 1): involved in, IEA; ISO
- Trem2 (triggering receptor expressed on myeloid cells 2): involved in, ISO

Further genes annotated to more specific terms (235):
Syt11, Ido1, Cd300lf, Dtx1, Il2, Tff2, Erbb2, Cdkn2a, Ctla4, Dusp22, Pag1, Arg1, Gli3, Foxj1, Vsir, C1qtnf1, Cx3cl1, Prkar1a, Ptpn11, Apoe, Cnr2, Mertk, Cd44, Runx3, Gclc,
Cd24, RT1-Db1, Ldlr, Tmx1, Fcgr2b, Pla2g2d, Fas, Kng2, Foxp3, Lax1, Zc3h12d, Rag2, Hspb1, Tnfsf4, Lgals5, Cygb, Serpine2, Gal, Dlg5, Lyn, Pf4, Tnfrsf21, Nrarp, Loxl3, Pkn1,
Prkcd, Vsig4, Mnda, Tnfrsf14, Il10, Gimap5, Adora2a, Ifnb1, Vtcn1, Ptpn2, Cd274, Rabgef1, Pibf1, Flt3, Tspan32, Nfkbid, Havcr2, Cst7, Bcl6, Smad7, Bank1, Tigit, Pglyrp1, Scgb1a1, Mir30a,
Clec4g, Jak3, Tgfb1, Cebpb, Socs5, Pdgfra, Glmn, RT1-A2, Fgl2, Tbx21, Lrrc32, Cd37, Fbxo7, Ihh, Cd33, Pla2g2a, Cd276, Fn1, Sox11, Lst1, Src, Lgals3, Inpp5d, Cd84, Tarm1,
Tmem131l, Ripor2, Cbl, Gnrh1, Fam76b, Socs1, Irf1, Hlx, Il2ra, Fyn, Il4, Hmgb1, Socs6, Sdc4, Id2, Lgals9, Csk, Zbtb7b, Zc3h8, Pglyrp4, Ndfip1, Pglyrp2, Rhbdd3, Xcl1, Dusp3,
Mir21, Ifnl1, Grn, Pla2g5, Cd74, Ctsg, Pdcd1lg2, Nr1d1, Pdgfb, Mir30b, Il20rb, Sh2b3, Il4r, Mir185, Tyrobp, Gp5, Milr1, Pglyrp3, Mill1, Btn2a2, Zc3h12a, Enpp3, Tnfaip3, Lag3, Lrfn5,
Cblb, Clec12a, Arg2, Sftpd, Fgl1, Pdgfa, Crtam, Cd69, Parp3, Gper1, Tnfsf18, Tafa3, Anxa1, Mad1l1, Casp3, Ceacam1, Bmp4, Cbfb, Prdx2, Prnp, Prkg1, Marchf7, Axl, Lilrb4, Slc4a2,
Pawr, Sfrp1, Nr1h3, Tnfrsf13b, Ascl2, Tnfaip8l2, Twsg1, RT1-M3-1, Ptpn6, Lgals1, Btk, Bpi, Prdm1, Dlg1, RT1-Ba, Cd9, Samsn1, Laptm5, Spn, Alox12, Scrib, Mir130a, Pde5a, Hmgb3, Dapl1,
Clnk, Ptpn22, Il4i1, Peli1, Shh, Rc3h2, Btla, Tyro3, Mdk, Ildr2, Ufl1, Adgrf5, Gpnmb, RT1-Bb, Ubash3b, Mir181c, Cd300a, Cd200, Cnr1, Mir27a, Hfe, Runx1, Fer, Tbc1d10c, Pla2g2f,
Fgr, Itch, Rc3h1, Adamts18, Stat5a, Pdcd1, Skint2, Atm, LOC134485743, Cd200l1
